GO term: mitochondrial processing peptidase complex
Species: Sus scrofa
Database: Gene Ontology annotations
Description: A protein complex consisting of a regulatory subunit (alpha-MPP) and a catalytic subunit (beta-MPP) that catalyzes the release of N-terminal targeting peptides from precursor proteins imported into the mitochondrion.
Identifier: GO:0017087
Parent terms: is a mitochondrial protein-containing complex; is a endopeptidase complex; part of mitochondrial matrix
Aspect: cellular component
Evidence codes: IBA biological aspect of ancestor

Genes annotated directly (3):
- PMPCA (peptidase, mitochondrial processing subunit alpha): part of, IBA
- PMPCB (peptidase, mitochondrial processing subunit beta): part of, IBA
- UQCRC1 (ubiquinol-cytochrome c reductase core protein 1): part of, IBA
